PC(18:1(9Z)/16:0)
Homo sapiens, Harmonizome dataset HMDB Metabolites of Enzymes

Link: http://www.hmdb.ca/metabolites/HMDB08100
Set type: metabolite
Association: protein-metabolite associations by manual literature curation
Measurement: association by literature curation

Genes (77):
- ATP8B3 (ATPase phospholipid transporting 8B3)
- PEBP4 (phosphatidylethanolamine binding protein 4)
- PLA2G2C (phospholipase A2 group IIC)
- CEPT1 (choline/ethanolamine phosphotransferase 1)
- PNPLA6 (patatin like domain 6, lysophospholipase)
- ATP11B (ATPase phospholipid transporting 11B (putative))
- ATP8B2 (ATPase phospholipid transporting 8B2)
- PLA2G2A (phospholipase A2 group IIA)
- PLA2G4D (phospholipase A2 group IVD)
- ATP8B1 (ATPase phospholipid transporting 8B1)
- ATP11A (ATPase phospholipid transporting 11A)
- PLA2G5 (phospholipase A2 group V)
- APOA5 (apolipoprotein A5)
- PCYT1B (phosphate cytidylyltransferase 1B, choline)
- PLA2G4B (phospholipase A2 group IVB)
- PLSCR4 (phospholipid scramblase 4)
- PLA2G4C (phospholipase A2 group IVC)
- PLA2G4E (phospholipase A2 group IVE)
- ARFGAP1 (ARF GTPase activating protein 1)
- PCYT1A (phosphate cytidylyltransferase 1A, choline)
- PLA2G4F (phospholipase A2 group IVF)
- ATP8A2 (ATPase phospholipid transporting 8A2)
- ABCB4 (ATP binding cassette subfamily B member 4)
- PLA2G1B (phospholipase A2 group IB)
- PLCD3 (phospholipase C delta 3)
- PITPNM1 (phosphatidylinositol transfer protein membrane associated 1)
- PITPNM3 (PITPNM family member 3)
- PLA2G12A (phospholipase A2 group XIIA)
- ATP10D (ATPase phospholipid transporting 10D (putative))
- PITPNA (phosphatidylinositol transfer protein alpha)
- PITPNM2 (phosphatidylinositol transfer protein membrane associated 2)
- PLSCR2 (phospholipid scramblase 2)
- ATP10A (ATPase phospholipid transporting 10A (putative))
- LPCAT1 (lysophosphatidylcholine acyltransferase 1)
- ATP11C (ATPase phospholipid transporting 11C (ATP11C blood group))
- SGMS2 (sphingomyelin synthase 2)
- PLSCR3 (phospholipid scramblase 3)
- PLA2G2E (phospholipase A2 group IIE)
- PLA2G10 (phospholipase A2 group X)
- LYPLA2 (lysophospholipase 2)
- PLA2G6 (phospholipase A2 group VI)
- LCAT (lecithin-cholesterol acyltransferase)
- PLA2G2D (phospholipase A2 group IID)
- CHPT1 (choline phosphotransferase 1)
- ATP8B4 (ATPase phospholipid transporting 8B4 (putative))
- PLA2G15 (phospholipase A2 group XV)
- PITPNB (phosphatidylinositol transfer protein beta)
- PLA2G2F (phospholipase A2 group IIF)
- LYPLA1 (lysophospholipase 1)
- PLD3 (phospholipase D family member 3)
- PLTP (phospholipid transfer protein)
- LRAT (lecithin retinol acyltransferase)
- PLSCR1 (phospholipid scramblase 1)
- PEBP1 (phosphatidylethanolamine binding protein 1)
- CLC (Charcot-Leyden crystal galectin)
- BDH1 (3-hydroxybutyrate dehydrogenase 1)
- PLA2G3 (phospholipase A2 group III)
- PLSCR5 (phospholipid scramblase family member 5)
- PTDSS1 (phosphatidylserine synthase 1)
- LPCAT3 (lysophosphatidylcholine acyltransferase 3)
- LPCAT2 (lysophosphatidylcholine acyltransferase 2)
- PLD2 (phospholipase D2)
- MOGAT2 (monoacylglycerol O-acyltransferase 2)
- ATP9A (ATPase phospholipid transporting 9A)
- PLA2G4A (phospholipase A2 group IVA)
- PEMT (phosphatidylethanolamine N-methyltransferase)
- CHKA (choline kinase alpha)
- SGMS1 (sphingomyelin synthase 1)
- ATP8A1 (ATPase phospholipid transporting 8A1)
- PLD6 (phospholipase D family member 6)
- SCGB1A1 (secretoglobin family 1A member 1)
- ATP10B (ATPase phospholipid transporting 10B (putative))
- PLA2G12B (phospholipase A2 group XIIB)
- PLD1 (phospholipase D1)
- PLD4 (phospholipase D family member 4)
- PLB1 (phospholipase B1)
- PCTP (phosphatidylcholine transfer protein)
